PMC9241676-spectrum.02595-21-s006.xls-HALLMARK UV RESPONSE UP-Table S7 List Of Core Enrichment Genes
Homo sapiens, Enrichr library Rummagene signatures

Study: PMC9241676
Set type: gene sets mined from supplementary tables of open-access papers
Resource: https://rummagene.com/

Labelled up (35):
ALAS1 AP2S1 APOM ARRB2 BAK1 BSG BTG2 BTG3 CA2 CCND3 CDC34 CXCL1 CXCL2 CXCL3 ENO2 GCH1 GRINA HMOX1 HYAL2 ICAM1 IL6 JUNB LYN MGAT1 MMP14
NFKBIA PDAP1 PPT1 RASGRP1 SELENOW SLC6A12 SOD2 STARD3 TAP1 TMBIM6
